# Poliomyelitis

Organism: Homo sapiens
Source: Enrichr library Rare Diseases AutoRIF ARCHS4 Predictions
Set type: genes associated with a disease
Resource: https://amp.pharm.mssm.edu/geneshot/

Genes (200):
IER3 CREG1 CYP27A1 ADH1A ZC3H12A LAP3 SLC43A3 AMBP C8B HAO1 STEAP3 MAT1A ITIH1 GRN SDS SLC2A6 HPX APOH LILRB5 FURIN ITIH4 HEXB GLYCTK MMP19 SERPINA4
HSD17B6 UNC93B1 APOA5 SERPINF2 FTCD NAGLU HPD VSIG4 C2 ADH6 TNFRSF1B NR1H3 FLVCR2 TRIM25 FGB ANG LILRB4 HPR TMEM63B SLC22A1 CLCN7 APOC4-APOC2 CCR5 CTSA SDF4
SLC66A2 GRINA PLEKHO2 C4B C1QA MGAT1 ITIH3 SELENOP PLG ANGPTL3 GAK TF TNFAIP2 CHMP4B MST1 PLAUR SQOR ARG1 CYP2C8 CYP4A11 CFHR2 CFB MAN2B1 PLEKHM2 NFKBIE
GPR84 FGL1 APOC1 STAB1 XXBAC-BPG116M5.17 CD68 SLC38A3 EPOP ORM2 WDR81 ABCB4 SLCO2B1 TPP1 CPB2 TOM1 ARHGEF10L OSGIN1 C9 RP5-966M1.6 ACP2 MYO9B SERPINA1 TRAF1 TNIP1 ACSM5
C4BPA TMBIM1 LILRB2 NINJ1 SAA4 ALB F2 DPYS ARHGEF11 DPP7 TICAM1 SPHK1 CTSZ EMILIN2 MSC OSCAR CFHR5 ALDH4A1 SIRPA SLC15A3 FCGRT SERPINC1 EPHX1 RELB GAA
IL1RN AGXT SPSB1 DHX58 KNG1 AOX1 RAB5C CTSD TDO2 MMP9 PIM3 RAB20 C8A SLC2A2 C4A AMPD3 GJB1 F11 CD163 C3P1 CTSH F7 PILRA RNASE1 FOLR2
MBL2 EHD1 RNF19B UGT2B10 FGA PSAP TPCN1 PROC CYP2C9 CD40 TYMP SLCO1B1 FTL C1QC C3 SLC22A7 PFKFB3 POR ICAM1 RAB7B ATF5 NUCB1 NFKB2 TMEM127 IFI30
OGFR BCL3 VTN LGMN CYP2E1 ABCD1 MAPKAPK2 LAMP1 CTSB GRAMD1A MTND4P20 CEBPB PAH APOC2 SEC16B F9 ORM1 SIGLEC1 UGT2B7 ASGR2 TRIP10 SRC NPC2 CH507-9B2.1 SBNO2
